Organism: Rattus norvegicus
Source: Gene Ontology annotations
Aspect: biological process
Evidence codes: ISO sequence orthology

Genes annotated directly: acts upstream of or within, ISO (5):
- Fgfr2 (fibroblast growth factor receptor 2)
- Sox9 (SRY-box transcription factor 9)
- Id4 (inhibitor of DNA binding 4)
- Bmp4 (bone morphogenetic protein 4)
- Serpinb5 (serpin family B member 5)

Further genes annotated to more specific terms (26):
Ar, Cd44, Crip1, Cyp7b1, Esr1, Esr2, Fem1b, Fgf10, Foxa1, Frs2, Gli2, Hoxa13, Hoxb13, Hoxd13, Igf1, Igf1r, Mmp2, Nkx3-1, Nog, Notch1, Rarg, Sfrp1, Shh, Stat5a, Tnc,
Tp63

GO term: prostate gland morphogenesis
The process in which the anatomical structures of a prostate gland are generated and organized.
Identifier: GO:0060512
Parent terms: is a developmental process involved in reproduction; is a gland morphogenesis; part of prostate gland development
Child terms with annotated genes: prostate gland morphogenetic growth (4); prostate gland epithelium morphogenesis (29); prostate gland stromal morphogenesis (4)
